GO term: poly(A) RNA polymerase activity
Species: Rattus norvegicus
Database: Gene Ontology annotations
Description: Catalysis of the reaction: ATP + RNA(n) = diphosphate + RNA(n)-3'-adenine ribonucleotide. The primer may be an RNA or DNA fragment, or oligo(A) bearing a 3'-OH terminal group.
Identifier: GO:1990817
Synonyms: polynucleotide adenylyltransferase activity; RNA adenylating enzyme; RNA adenyltransferase activity; RNA adenylyltransferase activity
Parent terms: is a adenylyltransferase activity
Aspect: molecular function
Evidence codes: IBA biological aspect of ancestor; IEA electronic annotation; ISO sequence orthology; ISS sequence or structural similarity

Genes annotated directly (8):
- Papolb (poly(A) polymerase beta): enables, IEA
- Tent5c (terminal nucleotidyltransferase 5C): enables, IEA; ISS; IBA; ISO
- Tent2 (terminal nucleotidyltransferase 2): enables, IEA; ISS; IBA; ISO
- Tent5b (terminal nucleotidyltransferase 5B): enables, IEA; ISS; IBA; ISO
- Tent4b (terminal nucleotidyltransferase 4B): enables, IEA; ISO
- Tent4a (terminal nucleotidyltransferase 4A): enables, IEA; IBA
- Tut1 (terminal uridylyl transferase 1, U6 snRNA-specific): enables, IEA; ISS; ISO
- Mtpap (mitochondrial poly(A) polymerase): enables, IBA; IEA; ISO

Genes annotated directly: enables, IEA; IBA; ISO (4):
Papola, Papolg, Tent5a, Tent5d
